Organism: Homo sapiens
Source: DSigDB
Evidence: PubChem bioassay activity

Targets (2):
- DRD1 (dopamine receptor D1): Potency 12.5893 uM
- PTGER2 (prostaglandin E receptor 2)

Compound: Zimeldine
